Life stage: L2-L3 lethargus Ce
Species: Caenorhabditis elegans
Database: WormBase development annotations
Description: The stage during L2-L3 molt when an animal becomes lethargic, ceases pharyngeal pumping and synthesizes new cuticle under the old.
Identifier: WBls:0000028
Parent terms: is a occurrent; is a C. elegans life stage occurring during larval stage; part of L2-L3 molt Ce

Genes expressed at this stage (1):
- lin-46 (MoeA N-terminal and linker domain-containing protein): WBPaper00013416
